pupal chitin-based cuticle development
Drosophila melanogaster, Gene Ontology annotations

Synthesis and deposition of a chitin-based pupal cuticle. At the end of the prepupal period the insect is covered by the pupal cuticle which continues to be elaborated into the pupal period. An example of this is found in Drosophila melanogaster.

Identifier: GO:0008364
Parent terms: is a cuticle development involved in chitin-based cuticle molting cycle; part of pupal development
Aspect: biological process
Evidence codes: TAS traceable author statement

Genes annotated directly (1):
- Gld (Glucose dehydrogenase): involved in, TAS PMID:8253272
